Organism: Homo sapiens
Source: miEAA, miRTarBase mature

microRNAs (24):
hsa-miR-1295b-5p hsa-miR-1305 hsa-miR-1324 hsa-miR-1470 hsa-miR-151a-3p hsa-miR-1912-3p hsa-miR-2276-5p hsa-miR-345-5p hsa-miR-423-3p hsa-miR-4463 hsa-miR-4469 hsa-miR-4499 hsa-miR-4509 hsa-miR-4522 hsa-miR-4524b-3p hsa-miR-4667-3p hsa-miR-4744 hsa-miR-5001-3p hsa-miR-5002-3p hsa-miR-520f-5p hsa-miR-642a-5p hsa-miR-6761-5p hsa-miR-6892-3p hsa-miR-7702

microRNA set: PDCL
